Organism: Escherichia coli K-12
Source: Gene Ontology annotations
Aspect: molecular function
Evidence codes: IDA direct assay; IEA electronic annotation

Genes annotated directly (2):
- dnaQ (DNA polymerase III subunit epsilon): enables, IDA PMID:6393125; IEA
- xthA (exodeoxyribonuclease III): enables, IDA PMID:2429316

Genes annotated directly: enables, IEA (5):
rnt, exoX, sbcB, rbn, orn

Further genes annotated to more specific terms (26):
cas3 dnaN holB holD nfo pnp polA polB recB recC recD recE recJ rnb rnd rnm rnr rph sbcC sbcD tatD xseA xseB ygdG yhbQ
yqgF

GO term: exonuclease activity
Catalysis of the hydrolysis of ester linkages within nucleic acids by removing nucleotide residues from the 3' or 5' end.
Identifier: GO:0004527
Parent terms: is a nuclease activity; is a hydrolase activity, acting on ester bonds
Child terms with annotated genes: DNA exonuclease activity (20); RNA exonuclease activity (12); 3'-5' exonuclease activity (23); 5'-3' exonuclease activity (5)
